Organism: Homo sapiens
Source: miEAA, miRPathDB Reactome mature

microRNAs (32):
hsa-miR-1276, hsa-miR-1293, hsa-miR-133a-5p, hsa-miR-138-5p, hsa-miR-146a-3p, hsa-miR-193b-3p, hsa-miR-31-5p, hsa-miR-331-5p, hsa-miR-34a-5p, hsa-miR-363-5p, hsa-miR-3940-5p, hsa-miR-4483, hsa-miR-4507, hsa-miR-4678, hsa-miR-4766-5p, hsa-miR-5004-3p, hsa-miR-544b, hsa-miR-5693, hsa-miR-615-3p, hsa-miR-629-5p, hsa-miR-652-3p, hsa-miR-6745, hsa-miR-6748-5p, hsa-miR-6756-5p, hsa-miR-6766-5p,
hsa-miR-6802-5p, hsa-miR-6822-3p, hsa-miR-6839-3p, hsa-miR-760, hsa-miR-8057, hsa-miR-8078, hsa-miR-98-5p

microRNA set: Base Excision Repair
